Gene list: VCPIP1
Species: Homo sapiens
Database: Enrichr library BioPlex 2017
Set type: proteins that physically interact with the named protein or belong to its complex
Resource: http://bioplex.hms.harvard.edu/

Genes (13):
ATP13A1, CDC20B, CNKSR3, DND1, FIGNL1, GAN, LRCH3, MAF1, NR0B2, OLFM2, PLAAT5, PRMT2, TTLL1
